Organism: Drosophila melanogaster
Source: Gene Ontology annotations
Aspect: biological process
Evidence codes: IBA biological aspect of ancestor; TAS traceable author statement

Genes annotated directly (2):
- su(r) (suppressor of rudimentary): involved in, IBA
- b (black): involved in, TAS PMID:12957543

GO term: uracil catabolic process
The chemical reactions and pathways resulting in the breakdown of uracil, 2,4-dioxopyrimidine, one of the pyrimidine bases occurring in RNA, but not in DNA.
Identifier: GO:0006212
Synonyms: uracil breakdown; uracil catabolism; uracil degradation
Parent terms: is a pyrimidine nucleobase catabolic process; is a uracil metabolic process
